positive regulation of enamel mineralization
Macaca mulatta, Gene Ontology annotations

Any process that activates or increases the frequency, rate or extent of enamel mineralization, the deposition of calcium salts in tooth enamel.

Identifier: GO:0070175
Parent terms: is a positive regulation of tooth mineralization; is a regulation of enamel mineralization
Regulates: positively regulates enamel mineralization
Aspect: biological process
Evidence codes: IBA biological aspect of ancestor; IEA electronic annotation

Genes annotated directly (3):
- AMTN (amelotin): involved in, IBA; IEA
- CFTR (CF transmembrane conductance regulator): involved in, IEA
- RUFY3 (RUN and FYVE domain containing 3): involved in, IBA
